Organism: Mus musculus
Source: miEAA, miRTarBase mature

microRNAs (1):
mmu-miR-541-5p

microRNA set: Ano10
